GO term: myo-inositol:proton symporter activity
Species: Bos taurus
Database: Gene Ontology annotations
Description: Enables the transfer of a solute or solutes from one side of a membrane to the other according to the reaction: myo-inositol(out) + H+(out) = myo-inositol(in) + H+(in).
Identifier: GO:0005366
Synonyms: myo-inositol:hydrogen symporter activity
Parent terms: is a myo-inositol transmembrane transporter activity; is a solute:proton symporter activity
Aspect: molecular function
Evidence codes: IBA biological aspect of ancestor; IEA electronic annotation

Genes annotated directly (1):
- SLC2A13 (solute carrier family 2 member 13): enables, IBA; IEA
